Gene list: eukaryotic translation initiation factor 3 complex
Species: Homo sapiens
Database: Harmonizome dataset COMPARTMENTS Curated Protein Localization Evidence Scores
Description: A complex of several polypeptides that plays at least two important roles in protein synthesis: First, eIF3 binds to the 40S ribosome and facilitates loading of the Met-tRNA/eIF2.GTP ternary complex to form the 43S preinitiation complex. Subsequently, eIF3 apparently assists eIF4 in recruiting mRNAs to the 43S complex. The eIF3 complex contains five conserved core subunits, and may contain several additional proteins; the non-core subunits are thought to mediate association of the complex with specific sets of mRNAs. (Gene Ontology, GO_0005852)
Set type: cellular component
Association: protein-cellular component associations by integrating evidence from manual literature curation
Measurement: association by literature curation

Genes (15):
- EIF3F (eukaryotic translation initiation factor 3 subunit F)
- EIF3E (eukaryotic translation initiation factor 3 subunit E)
- EIF3B (eukaryotic translation initiation factor 3 subunit B)
- EIF3A (eukaryotic translation initiation factor 3 subunit A)
- EIF3M (eukaryotic translation initiation factor 3 subunit M)
- EIF3L (eukaryotic translation initiation factor 3 subunit L)
- EIF3K (eukaryotic translation initiation factor 3 subunit K)
- EIF3J (eukaryotic translation initiation factor 3 subunit J)
- EIF3I (eukaryotic translation initiation factor 3 subunit I)
- EIF3H (eukaryotic translation initiation factor 3 subunit H)
- EIF3CL (eukaryotic translation initiation factor 3 subunit C like)
- EIF3G (eukaryotic translation initiation factor 3 subunit G)
- EIF3D (eukaryotic translation initiation factor 3 subunit D)
- EIF3C (eukaryotic translation initiation factor 3 subunit C)
- COPS5 (COP9 signalosome subunit 5)
